Chronic schizophrenia
Homo sapiens, DisGeNET, curated associations

UMLS: C0221765
Class: Mental or Behavioral Dysfunction

Associated genes (9):
- LEP (leptin): score 0.32; PSYGENET; 1 papers
- ASAH1 (N-acylsphingosine amidohydrolase 1): score 0.31; PSYGENET; 1 papers
- ACE (angiotensin I converting enzyme): score 0.31; PSYGENET; 1 papers
- IL2RG (interleukin 2 receptor subunit gamma): score 0.31; PSYGENET; 1 papers
- SP1 (Sp1 transcription factor): score 0.31; PSYGENET; 1 papers
- IGF2BP2 (insulin like growth factor 2 mRNA binding protein 2): score 0.31; PSYGENET; 1 papers
- MLC1 (modulator of VRAC current 1): score 0.31; PSYGENET; 1 papers
- CHGB (chromogranin B): score 0.30; PSYGENET; 1 papers
- HSPA9 (heat shock protein family A (Hsp70) member 9): score 0.30; PSYGENET; 1 papers
